GO term: negative regulation of immature T cell proliferation in thymus
Species: Rattus norvegicus
Database: Gene Ontology annotations
Description: Any process that stops, prevents, or reduces the frequency, rate or extent of immature T cell proliferation in the thymus.
Identifier: GO:0033088
Synonyms: negative regulation of thymic T cell proliferation; negative regulation of thymocyte cell proliferation; negative regulation of thymocyte proliferation
Parent terms: is a regulation of immature T cell proliferation in thymus; is a negative regulation of T cell differentiation in thymus; is a negative regulation of immature T cell proliferation
Regulates: negatively regulates immature T cell proliferation in thymus
Aspect: biological process
Evidence codes: IEA electronic annotation; ISO sequence orthology; ISS sequence or structural similarity

Genes annotated directly (5):
- Ihh (Indian hedgehog signaling molecule): involved in, IEA; ISO
- Bmp4 (bone morphogenetic protein 4): involved in, ISS; ISO
- Tmem131l (transmembrane 131 like): involved in, IEA; ISO
- Cdkn2a (cyclin-dependent kinase inhibitor 2A): involved in, ISO
- Erbb2 (erb-b2 receptor tyrosine kinase 2): acts upstream of or within, ISO
